Organism: Homo sapiens
Source: Harmonizome dataset JASPAR Predicted Human Transcription Factor Targets 2025
Set type: transcription factor
Association: target gene-transcription factor associations predicted using known transcription factor binding site motifs
Measurement: association by computational motif search

Genes (1521):
AKAP17A, H4C15, H3C7, OPN1MW3, PP2D1, ITGA10, OR8H2, HTR3E, TAAR8, OR4K17, OR2L5, EVI5, YY2, CD200R1, FYCO1, EPYC, API5, COPS2, KIF2B, FCRLB, SLC38A1, MEF2C, BUB1B-PAK6, IQCJ, MSR1,
PTPRQ, ABCB1, KIAA0408, SLC13A1, FABP9, OR4K14, EMB, PMEL, DLC1, PRR20E, ETFRF1, DOT1L, GPR141, ZFAND2B, LIPI, OR9K2, PMF1-BGLAP, ZNF117, ERV3-1, GOLGA8N, TUSC3, PDE8B, ZRANB1, CUBN, SMARCAD1,
PITRM1, SLC25A46, ADH7, IGSF5, GABRA1, NKAPD1, OR10K2, LEKR1, GSTA5, CCDC172, MYH15, KRTAP22-2, VWA2, GYPE, OR2G6, OR4N2, GALNTL6, TBL1X, KRT24, COBLL1, COL28A1, ZC3HAV1, OR5K3, ALG10B, OR5D18,
STATH, PSMA7, DMAC1, RNF133, STX19, OR1Q1, ASB15, PCDHA6, ABCG1, DNAI7, FGF12, MRPL48, ZMPSTE24, SLC15A5, ETNK1, FAABTP, PDK4, CST8, UBA3, OR10K1, OR8H3, SLCO1B3, ASB11, DTHD1, CPNE2,
TRAFD1, DEFB130A, OR4C6, OR4L1, DUSP28, GMNC, SLC5A12, HECA, TSPAN19, LRRIQ1, RFPL4AL1, RFPL4A, MS4A1, CAPN7, TRAPPC3L, MALRD1, ENTHD1, FMO4, OR52A1, POSTN, CD163, GJE1, TSPAN6, GLMN, ELMOD1,
CYP7A1, OR5T3, GFRA1, OR2L13, GOLGA8T, GOLGA8H, GOLGA8J, RRH, CREB5, OR4K5, GMNN, CCDC152, ZNF681, ERC2, DDX60L, GNAO1, TPBG, HYAL4, PCDHB14, OCLN, POU2F1, VLDLR, CHGA, RNASE9, SPTA1,
CATSPERB, PCDHB15, ADAM20, RGS1, DCBLD1, PRPSAP2, PRR23D2, OMD, MS4A6E, LURAP1L, RASSF6, FSTL5, PCDHGA9, TRPS1, CASP1, RNLS, SMIM30, HTR3B, SPATA9, AFF1, OR6M1, HECTD2, DCD, SLC11A2, OR8J3,
FUNDC2, PGC, PCDHGB7, CENPW, OR11H7, DCN, SIDT1, THSD1, IL5, OR6N1, CYLC2, PIH1D2, OR6C6, CSGALNACT2, ADAM32, DEFB105A, SEC23B, CLRN3, DTD1, SACK1B, RPTN, GLYAT, CTNNB1, OR52N4, PI3,
HEPACAM2, DCAF8L2, ITPRID1, PCDHGA12, NECTIN3, THEMIS, CCDC7, NPFFR2, GPR21, GNAT3, ABCA10, COL4A2, VPS13A, ZNF417, CRISP3, OR51F1, OTP, ARHGEF9, SCPPPQ1, AKR1C1, TMPRSS11F, OR2A25, OR2J3, PLA1A, TMPRSS11B,
FAM47C, PCDHGB4, OR6C65, UBE2E3, TARP, WDR76, MFAP1, OR4F17, NIPSNAP3A, DDI2, OR8U1, ZMAT4, FAM47E-STBD1, SPRYD4, RBM33-DT, ITGAV, CPA5, OR5L1, GRIA1, IL15, NDNF, CACNG8, TRIP4, PCLAF, TAS2R10,
FNDC7, AGBL5, ZBBX, GOLGA1, TRIM64, RIPOR1, SALL4, OR5L2, TRPM8, MIPEP, RRAGB, CERKL, GPA33, CRYAB, ANKUB1, UBN2, ACSS3, OR8S1, OR6Y1, CEACAM21, DMAP1, CD200R1L, LHX8, HLA-DQB2, OR10AG1,
NPVF, OR5I1, CCNG1, SULT1E1, SMTN, TAAR9, ZNF519, SRI, IFNAR1, L3MBTL1, OR13G1, HESX1, KLB, NDEL1, C6orf89, RGS18, UNCX, MACC1, CNTNAP2, GLYATL3, ZNF620, ZNF619, LIPK, SLC9A4, CXXC4,
LRRC70, FABP2, OR4K2, PM20D2, CMC2, PALMD, SNX2, EYS, TMEM225B, METTL2B, ILDR2, MAEL, ATP12A, PRKG2, TAX1BP1, CLCN5, DSCAM, CLEC17A, TRIM49D2, FAM240A, REPIN1, HLA-DMB, OR2L3, AP5M1, PLN,
RNF125, IMMP1L, MMP12, SPATA6L, OR10G8, DEFB130B, OR5AR1, IFNE, CRYGS, BAZ1A, ZNF737, MAGOHB, MTR, TTC39C, ZNF705A, EIF4H, CTR9, TMED7-TICAM2, WFDC11, OR5M3, LRRC69, DEFB119, ABCB5, CLDN12, OOSP1,
APOOL, LGALS9C, SOSTDC1, OTOL1, PRR27, HMSD, GABRG1, KLHL41, CYSLTR1, STRADB, COL4A6, COL4A5, LYRM7, HRNR, MC2R, DPYD, ERMP1, AGR3, DEFB110, ALG13, SLC35G1, NBPF19, OR8D1, KPNA2, OR9Q2,
CRB1, DCTN6, RAP1B, OR8K1, VPS26A, POC5, PCDHA3, PSMC2, GZMH, CDC42EP3, MYPN, CD163L1, KRTAP21-2, PCYOX1, NAPG, CENPF, ARHGEF26, SLCO1B1, ROS1, ARTN, COPS3, BLK, SLC26A3, ZNF784, UFM1,
SLC38A9, RPS8, MAPK6, PAG1, UGT1A5, FCGR1A, DYRK1A, NEO1, PCDHA11, DTNA, PCDHB3, IGSF23, OPN5, OR5D3, GLRX2, TMEM178A, PSKH2, SAYSD1, OR4S2, GCG, PRKG1, LRRC19, OR5D16, TRPC1, INVS,
MTFP1, ZNF235, WDR41, SCN3A, A1CF, ZNF596, ITM2B, PAPOLG, EIF4EBP2, TIPARP, RARS1, NUDT19, EHHADH, PFKM, C8B, CLEC7A, METTL21C, KDM2B, ALAS2, NSMCE1, OR8I2, TVP23C-CDRT4, NAT9, TSHR, ACOT1,
PM20D1, BMP10, TMPRSS11A, ZNF410, AP1AR, OR56B2, DMXL1, CNOT2, OR2J1, H2AC11, OR4Q3, OR8B12, HIGD1B, HTR4, MEST, ARID1B, SLAMF7, CTNNBL1, RNASE3, RNASE2, KLRK1, CYLC1, ADAMTS13, CTAGE8, TM4SF4,
TMPRSS4, BPIFC, OR2T12, SPINT4, ANO5, HAO2, JAK2, OR2A14, CCR8, ITFG1, CNOT10, INSL5, TECTB, KRTAP4-4, PTPRC, HSD17B2, HSFY1, CCDC169-SOHLH2, PGAP1, DRAM2, LACTB2, LGALS3, PCDHA9, CTLA4, BICRAL,
CD9, SULT1B1, UGT3A1, TCEANC, SPRR2E, ZNF484, PLCL2, ANGPTL3, RAVER2, IFT43, NLRP4, FIBIN, OR4K15, DAPK1, NNT, TMLHE, ZNF396, TAS2R16, HAO1, OR6F1, CCDC175, IL20RB, OR6C2, OR6C68, GNL3,
EPGN, TNFSF15, H2BC4, AGXT, LDHB, RBM14-RBM4, RASSF8, LSM6, IL36RN, HINT3, FAM47B, TSHZ1, CCDC81, TM9SF4, SYNM, IGBP1, OR8G1, SORBS3, MSANTD3, SPTAN1, CHURC1-FNTB, RTCA, OR52B4, RPA4, SLC16A7,
BRIP1, GLRX5, WASHC4, SPC25, SNCAIP, RTTN, TTLL3, CFI, OR9H1, UTY, UMPS, SERPINB11, MSANTD3-TMEFF1, RNF185, VN1R1, ICE1, PCDHB11, FAM3C, GLIPR1L1, CWC27, UGT2A2, ZCRB1, SMR3B, TMEM106A, FSHB,
NXPE1, NECAP1, CEP164, TRIML2, ATAD2, PCDHA1, MARCHF7, MTIF2, KIF14, GRB14, COPS7A, KRTAP20-2, SLC9C2, ZFY, PPP3R1, FGF7, DNAJB6, UGT2B28, TMEM184C, ZNF701, STARD5, GNG11, VANGL2, SAMD9L, SCO1,
GRID2, MPV17L, ASB4, LPAR4, MSRB3, WFDC10A, LRRN3, ASB14, PEX7, SSU72L6, ZNF664, TUT7, DLX1, CHCHD2, CDKL4, NME9, SPRY1, ETFBKMT, CMKLR2, DUXB, VPS72, STARD3NL, OR2AP1, MFN1, CR2,
NDUFA8, MAPRE2, ZNF124, SUGCT, ERCC1, TMEM176B, OR5H6, CLPSL1, FRMPD4, FOXC2, UQCRHL, PCDHGA3, THEM4, GIMAP2, LUZP2, DUSP12, FCER1A, RMDN2, BRINP2, FGL1, OR4M2B, IQCB1, NUDCD1, ZFHX4, CSN1S1,
MINDY2, GPRC6A, GUCY2D, UGT1A3, FANCC, SCYL2, PRSS56, IGSF6, DEFB114, MYH1, OR10G3, WDCP, ZNF536, GJA8, OR7C2, TSPAN32, PAQR3, CSDE1, RBL1, TNFAIP3, NFATC4, XPOT, KRT23, SNRPN, PAMR1,
DEFB112, FAM216A, OR51M1, GALNT17, COL14A1, DEFB107B, LYG2, RNASEL, GSTA2, CANT1, KRT222, THADA, TMEM63B, SCARB1, KLRC1, LDHD, PCDHB12, CXCL11, OR2L2, OR2AE1, OR14J1, PCDHA10, OR9I1, PCGF6, NKAPL,
DNM3, TRPA1, SERPINC1, FAM216B, H4C7, SMU1, TRIM6-TRIM34, NEBL, ZNF585A, SLITRK1, ADH6, RFTN2, CXCL8, CFHR3, ING4, FKBP14, FAM204A, HTN3, TMEM126A, SLC18A1, RIPPLY2, PSMA4, SPATA13, NOX3, SLITRK5,
TNKS, TAS2R39, TRIM22, SLC24A4, LRRTM3, PTHLH, AGPAT4, OSBPL9, TAS2R7, POP5, GET1, FAM240B, OR2M3, TAS2R9, OR10A3, IL38, TYRO3, DLAT, UGT1A4, LY86, PRKCH, FLACC1, PAGE5, ANKRD44, PLXNA4,
POLR3F, SPINK14, GPR87, TNPO1, PRXL2A, IFI35, OVCH2, TFEC, ARHGEF10L, BCAS2, NPIPB11, ERCC6L, CRNKL1, CTIF, PCDHGA7, BRD3OS, ZCCHC8, EED, ZFP37, CHD1L, SEMA4B, ZBTB8A, BLID, SMPD2, TRIM13,
MRNIP, GRAMD2B, CHIC1, EHF, GTPBP1, ADAD1, SIN3A, CASP10, CALHM6, TDRKH, GABRR2, NEUROD1, OR2T11, RNASE7, RPL4, HDAC1, ACAD10, GRWD1, GYS2, CDC73, IDO2, ZBED3, METTL2A, ZNF195, SSU72L5,
CDCA7, MAB21L2, ZNF677, IPO5, NMUR2, CYLD, CORT, CABLES1, FIGN, OPN3, OSTN, SPATA31F1, DORIP1, DYNC2H1, OR8B3, PROSER1, ADGB, MYOM2, MYRFL, PRAMEF12, KIAA0825, MPP2, OR2B11, FCRL5, OR2T6,
MACROH2A1, SLF1, ALMS1, FLG2, MPG, PCDHGB3, TMPRSS11D, S100G, OR2D3, TOR1AIP1, GCNT3, CKMT1A, CKMT1B, CLEC4A, SHOC2, ACBD7, FSIP2, TEK, SS18L2, HNRNPA1L2, DBR1, ZNF775, STS, ROCK2, TMEM209,
OAZ3, PREX2, SEC11C, PUS3, ANKRD30B, LCOR, NME5, IFI44L, MRPL9, YPEL2, C3AR1, CCDC196, OR2T35, TEKT3, SPATA7, NOX5, KCNK2, TAF6, TCAF1, ARSF, PPP1R10, P2RY1, LRIT3, SLC9A9, TRIM39,
PLEKHA2, GPHRA, GLRB, MGA, TDRD15, FATE1, CLCA4, PPP1R12B, FGFR4, OR13D1, DHDH, KLRC2, CCDC54, ANO3, ECM2, SMC4, IL17RD, GJA9, MRPS30, CYRIA, FOXN3, ZFP69, CMTR1, PCDHB6, CD1E,
OR6C3, MTMR9, SYK, IL9, ALDH1B1, SLC38A11, KRTAP4-9, ATG12, CFC1, IL33, PIN4, GPR52, IFI16, GHRHR, RNF20, PGAP4, KRTAP2-2, APBB2, ZNF670, SELENOI, DHRS9, SERF1A, SERF1B, TRIM49C, SUPT20HL1,
KRTAP19-4, DMRTB1, XIRP2, OXSM, CTNNA3, APPL1, CD83, CEP41, LPGAT1, TRDN, OR1L4, CRY2, EPC2, ANGPT2, OR4N4, DNASE2B, CCR2, KRTAP15-1, OR2T8, A4GNT, OR4N4C, ACY1, ERMN, OR1B1, MYH4,
PRPS1L1, CPA4, SCHIP1, FETUB, PPP1R9B, SNX24, ABCA9, SRD5A3, PSMB1, POLN, ZNF708, TMEM156, HAUS3, CD40LG, MRPL58, CHRFAM7A, PPP1R36, LDB2, MUC15, CLEC2D, GIMD1, BCAP29, S1PR1, RB1CC1, SLC2A2,
SEPTIN14, OR4K1, OR10A4, OR10A7, VAPB, OR2G3, CUTC, SZT2, MED8, SLC22A7, ZNF728, HTR2A, DUXA, B3GNT5, ANKEF1, SEMA3A, OR51V1, SCP2D1, TRAK2, ZNF608, LMBRD1, RBMX, FBXO38, HSD3B2, RHOH,
KRTAP4-8, THAP5, AASDHPPT, PNPLA8, OR5K2, ERVV-1, TRIM42, PTPN22, TUBD1, CEPT1, SF3B5, ZNF479, LIMK1, LARP1B, PCDHB8, TGFB1I1, CDADC1, PLA2G4A, SLC43A3, INIP, MYC, SLC7A13, SPMIP7, SLC60A2, OR10R2,
STEAP2, SLC38A12, CLEC1B, RANBP3L, PMFBP1, SNX4, PCDHA4, CASQ2, TCEAL2, MAGED2, TBX5, ZNF595, PKIB, SERINC1, SLC35F4, OR5AL1, CD69, OR1J4, DEFB103A, OR2T33, CHCHD5, LOXL1, ADAMTS19, OR51T1, YIPF4,
HOXA4, ARFIP1, NIT1, KRTAP20-4, MGST1, PFDN2, RPGRIP1L, ACTBL2, PCDHA7, SUMO4, UTS2, CCL15, TRIM48, FAM221A, MOCS2, TCIM, PCDH18, OR8B8, CLCN3, FTCDNL1, HFE, CA1, SLC16A9, RSPH4A, KRTAP21-3,
SNAP91, OR6K6, SCGB2A2, FAM110A, FMN2, OR1A2, PPARG, ST13, TMPRSS11E, CNGA3, SLC48A1, USP43, PKD2L2, KRTAP3-1, RFPL4B, OR5D14, ADGRF4, SULT1C4, TNMD, SEPSECS, UCN3, LMO7, UTP20, CCDC66, OTUD3,
OR8D2, SMIM18, IL12B, OR10X1, CYTIP, TAS2R13, AKAP1, APOH, PLGLB1, ATXN7L3B, GORAB, ZC3H12D, GPAM, OR5P3, CPNE6, FBXO16, PLEKHF2, PCED1B, GLRX, GYPB, RFK, CARD18, RALGAPB, OR52P1, NTPCR,
BDNF, OR5M1, SPIRE2, NXNL2, ANXA3, SPNS1, KCNJ5, OR5K4, RAB9B, CFAP91, XKR9, CD2AP, VCX3B, EFCAB3, RBMXL2, ZNF292, GEMIN8, RBBP5, TRIM51G, STRIT1, HMHB1, SLITRK6, TMC1, KITLG, SLC22A10,
RADX, MANEA, UPK1B, PLCL1, SLC25A27, OR1L6, COL10A1, CCDC18, RSPH14, CYP39A1, SLC25A16, FASLG, NPIPB12, OR5AS1, KLHL15, JAM3, TUBB6, SLC26A2, SLC31A2, OR4F15, KBTBD11, KCTD6, CYP2C19, ATP13A5, DEFB109B,
MUC7, POLR3B, OR10Z1, TCP11X2, MRPL50, CEP290, SOCS4, RAD54L, ZNF730, MRPS33, GOLGA8Q, SPAG1, FUBP3, FAM177B, PPP1R26, TBCA, MYRIP, EFCAB11, B4GALNT2, TDP1, GAR1, PKP2, RGS21, SETD1B, RHOF,
DDIAS, RTL8C, STX7, PIGT, INPP1, CDCA5, RCC1, MARCHF2, MAP3K19, SGMS2, MRPS35, UGT2B10, MCOLN1, TXLNB, ARL14EPL, ESCO2, TSPAN13, COL5A2, TMPRSS15, ZNF770, BMP4, TRIM43, PRRG4, USH2A, IFT122,
C1S, OR52H1, NYAP2, NOSTRIN, INTS6L, SLC14A2, ELMOD2, KNSTRN, MAGEB10, MBNL2, KDM6A, CYP4A22, FPGT-TNNI3K, UGT3A2, C1QTNF2, VWA5A, SLC25A4, MLANA, CEP128, IL18R1, PPP1R11, MYH2, NOL11, FAM43A, RNFT1,
XRN2, CXCL10, TAAR6, GALNT5, NOTO, FGF13, SPMAP2L, ARRDC3, DIRAS3, ZNF718, ZNF674, WASF2, MAPKAPK5, NSUN4, FABP7, AKAP9, KRTAP21-1, SFRP4, PPIP5K2, GIN1, APOBEC1, PCBP2, NSRP1, TBK1, CLEC12A,
DYNAP, SPATA18, TBC1D12, DSCC1, RIC8B, PKHD1L1, ZNF766, MLNR, HEXIM2, DNAL1, VEGFD, CT45A8, RNF41, NELL2, FLVCR1, MRRF, ZNF41, AGAP4, CNGB3, LRRC4C, P2RY12, PIK3C2G, ITGA1, PELO, PGR,
TMED5, ASB12, GDF5, SQOR, FBXL15, MGAT4C, DNAJC12, WBP11, SRPK2, ZMYM6, TAFA4, BPNT1, ANTXR2, POLR3G, TAS2R40, ARID3B, ZNF90, KGD4, SPRR2F, BMERB1, NTMT2, CXCL13, OR2A42, EPB41L1, ZFP30,
QPCT, DSG4, OR2A7, VMO1, EXOSC10, TTC12, CT83, AREG, PBDC1, SCG2, CD6, KLRF1, TENT2, CCDC179, OR52E5, DLGAP5, TOX4, COQ10B, LEUTX, NBPF4, TRPC6, CPAMD8, YAP1, ITGA2, KRTAP9-3,
GALNT6, CCDC82, PLEKHG7, WDR49, SLC6A5, PHF3, LRRC37A3, SAMD9, RB1, TFAM, BNIP3L, TMEM212, MORC1, LIX1L, TLCD4, LYRM9, PRPF38B, CADPS2, GLIPR1L2, CTSV, GPR137B, TAFA2, LY6S-AS1, DRC8, JCHAIN,
PTPRU, PRB4, P2RY13, GLYCTK, IST1, DIAPH2, OR10W1, CDY1, CDY2A, SLCO1B3-SLCO1B7, TRHDE, ARHGAP18, ALDH3A2, ZBTB33, OR11H6, SLC35A1, TNFSF13B, SIGLEC16, MAP10, ZNF735, FOXG1, TTC5, LNC-LBCS, TNKS2, DAB2,
MCUB, STX8, SPINK7, CFAP52, LAIR1, S100Z, ARMCX1, CRYGA, DICER1, MITF, NTAQ1, ANGPTL5, PPP6R2, METTL17, TCEAL7, VTA1, PRCP, PRPF18, UTP4, ZC3H11B, PRKAR2A, RRP1B, CCL8, PARP8, OR52E4,
CAVIN4, DDX52, YTHDC2, NFE2L1, RNF10, ANKFN1, CYP2C9, KCNJ16, ROBO2, LARS2, CUL1, PCNP, TRIM59, TMEM108, TRIM64C, MAF1, FOXR1, RAI14, MNDA, ZC2HC1B, NAA15, RSL24D1, ACOD1, B3GAT3, LRRC17,
MROH9, CALD1, BFSP1, FGGY, DSTN, USP46, TRMU, TNP1, MPP7, SOAT1, UBR1, DEFB116, SLC10A5, AMBN, TLR8, LRRC3, OR8J2, FABP12, GLCCI1, GAP43, KCNJ8, ZP4, FUS, TBCE, PKD1L3,
SAA4, SMC6, LYPLAL1, TRMT9B, ADGRL4, PRAMEF14, BRPF3, PCDHGA6, CIMIP7, ANXA10, CENPI, MCU, ARHGAP19, ZC3H14, ATP13A3, TCEAL9, CLDN10, OR4A5, SYTL5, CTSK, NPIPB3, NPIPB4, PKHD1, ABCA12, GKN2,
OR9Q1, FMR1NB, C8A, ALDH1L2, GRIK5, KCNRG, SRY, MBIP, ADD3, TUBGCP5, COX7C, TLR3, PHACTR1, MRPL1, AMY2B, PZP, JPH2, DDX3Y, WBP2NL, CCDC149, CDSN

Gene set: LHX5
LIM homeobox 5. This gene encodes a protein belonging to a large protein family, members of which carry the LIM domain, a unique cysteine-rich zinc-binding domain. The encoded protein may function as a transcriptional regulator and be involved in the control of differentiation and development of the forebrain. In mice, this protein is essential for the regulation of precursor cell proliferation and the control of neuronal differentiation and migration during hippocampal development. This protein is involved in learning and motor functions in adult mice. [provided by RefSeq, Jul 2008] (NCBI Entrez Gene Database, 64211)
Link: https://ncbi.nlm.nih.gov/gene/64211
